Organism: Mus musculus
Source: Enrichr library MGI Mammalian Phenotype Level 4 2024
Set type: genes associated with a phenotype
Resource: http://www.informatics.jax.org/

Genes (15):
- Cisd2 (CDGSH iron sulfur domain 2)
- Prss56 (serine protease 56)
- Pax6 (paired box 6)
- Bmp4 (bone morphogenetic protein 4)
- Fmod (fibromodulin)
- Anxa6 (annexin A6)
- Pex3 (peroxisomal biogenesis factor 3)
- Egr1 (early growth response 1)
- Socs7 (suppressor of cytokine signaling 7)
- Kat14 (lysine acetyltransferase 14)
- Spns2 (SPNS lysolipid transporter 2, sphingosine-1-phosphate)
- Fkrp (fukutin related protein)
- Mitf (melanogenesis associated transcription factor)
- Rpl24 (ribosomal protein L24)
- Lim2 (lens intrinsic membrane protein 2)

Gene list: Abnormal Eye Size MP:0002697
